decreased protein localization to cleavage furrow
Schizosaccharomyces pombe, PomBase single-locus phenotype annotations

A cellular process phenotype observed in the vegetative growth phase of the life cycle in which the localization of a protein to the cleavage furrow is decreased.

Identifier: FYPO:0005551
Synonyms: decreased protein localisation to cleavage furrow; decreased protein localization to cleavage furrow during vegetative growth; reduced protein localization to cleavage furrow
Parent terms: is a decreased protein localization to cell division site
Child terms with annotated genes: decreased protein localization to cleavage furrow rim (2)

Genes whose perturbation gives this phenotype (2):
- rga7 (Rho-type GTPase-activating protein Rga7): rga7(1-320) (partial_amino_acid_deletion, Not assayed or wild type, microscopy) PMID:25977474; rga7-FBD-AH1-3 (partial_amino_acid_deletion, Not assayed or wild type, microscopy) PMID:25977474; rga7delta (deletion, microscopy) PMID:25977474
- trs120 (TRAPP complex subunit Trs120): trs120-M1 (nucleotide_mutation, Not assayed or wild type, microscopy) PMID:27082518

Further genes annotated to more specific terms (1):
sec8
